Organism: Homo sapiens
Source: Harmonizome
Chemical-gene interactions curated from literature

CAF protocol: ERBB2, SKP2
8-bromo-7-methoxychrysin: CASP3, JUN, MAPK8
nafamostat: ASIC5, KNG1
lenalidomide: F2R, F3, IL2, SOD1, TGFBR1
phenethylamine: MAOB, SLC18A1, SLC6A2, SLC6A3, SLC6A4, TAAR1
Enoxaparin: CRP, F10
5,5'-bis(8-(phenylamino)-1-naphthalenesulfonate): BMP7, BMPR1B, BMPR2, KEAP1
azatadine: HRH1
2-chloroethyl isocyanate: HIF1A
Pyrantel: CYP2D6, CYP3A4
CVT 313: CDK2, ELN, IGF1, RB1
quinone methide: CYP3A4
omeprazole sulfide: AHR, CYP1A1, CYP3A4
3-thiomethyl-5,6-(dimethoxyphenyl)-1,2,4-triazine: MAPK1
N-acetylserotonin: CAT
  A member of the class of hydroxyindoles that is the N-acetyl derivative of serotonin. (Chemical Entities of Biological Interest Ontology, CHEBI_17697)
bradykinin, des-Arg(9)-: BDKRB1, TNF, TNFRSF1A
treprostinil: ID1
Benzphetamine: CYP2B6, CYP3A4
  Dextroamphetamine in which the the hydrogens attached to the amino group are substituted by a methyl and a benzyl group. A sympathomimetic agent with properties similar to dextroamphetamine, it is used as its hydrochloride salt in the treatment of obesity. (Chemical Entities of Biological Interest Ontology, CHEBI_3044)
nociceptin: OPRL1
oxantel pamoate: GPR35
corticosterone-21-hemisuccinate: MAPK1, MAPK14, MAPK3, MAPK8
2,8-dichlorodibenzo-4-dioxin: CYP1A1
benzamil: AOC1, IFNG, IL12B, SLC9A7, TRPV1
  A pyrazine that has formula C13H14ClN7O. (Chemical Entities of Biological Interest Ontology, CHEBI_34558)
NRA 0045: DRD4
ado-trastuzumab emtansine: AKT1, ERBB2, MAPK1, MAPK3
benoxaprofen glucuronide: ALB
Trimethoprim-Sulfamethoxazole Combination: INS
Sulfadiazine: CYP2C8, CYP2C9, IL6, NAT2
  A sulfonamide consisting of pyrimidine with a 4-aminobenzenesulfonamido group at the 2-position. (Chemical Entities of Biological Interest Ontology, CHEBI_9328)
Ceftriaxone: CAT, DHFR, IL1B, SLC1A2, SLC7A11, TNF
  A cephalosporin compound having 2-(2-amino-1,3-thiazol-4-yl)-2-(methoxyimino)acetylamino and [(2-methyl-5,6-dioxo-1,2,5,6-tetrahydro-1,2,4-triazin-3-yl)sulfanyl]methyl side-groups. (Chemical Entities of Biological Interest Ontology, CHEBI_29007)
coomassie Brilliant Blue: P2RX7, PARP1

Collection: CTD Gene-Chemical Interactions
